RP4-561L24.3
Homo sapiens, miEAA, NPInter mature

microRNAs (29):
hsa-miR-106a-3p, hsa-miR-1226-3p, hsa-miR-1233-5p, hsa-miR-1236-3p, hsa-miR-1251-5p, hsa-miR-1277-5p, hsa-miR-1343-3p, hsa-miR-18a-3p, hsa-miR-190a-5p, hsa-miR-205-5p, hsa-miR-324-3p, hsa-miR-3613-3p, hsa-miR-365a-3p, hsa-miR-365b-3p, hsa-miR-3667-3p, hsa-miR-371a-3p, hsa-miR-3945, hsa-miR-4446-3p, hsa-miR-4482-3p, hsa-miR-4685-3p, hsa-miR-4728-3p, hsa-miR-532-3p, hsa-miR-586, hsa-miR-597-5p, hsa-miR-634,
hsa-miR-6510-5p, hsa-miR-6724-5p, hsa-miR-760, hsa-miR-939-3p
